Organism: Danio rerio
Source: Gene Ontology annotations
Aspect: molecular function
Evidence codes: IEA electronic annotation

Genes annotated directly: enables, IEA (27):
- pde1a
- pde10a
- pde6a
- pde5ab
- pde6ha
- pde11al
- pde5aa
- pde9ac
- pde6b
- pde9aa
- pde11a
- pde4bb
- pde1cb
- pde4a
- pde8b
- pde1ca
- pde4d
- pde2a
- pde4ba
- pde3a
- pde9ab
- pde8a
- pde3b
- pde7a
- pde4cb
- si:dkey-219c10.4 (si:dkey-219c10.4)
- pde4ca

GO term: 3',5'-cyclic-nucleotide phosphodiesterase activity
Catalysis of the reaction: a nucleoside 3',5'-cyclic phosphate + H2O = a nucleoside 5'-phosphate.
Identifier: GO:0004114
Synonyms: 3',5' cyclic-nucleotide phosphodiesterase activity
Parent terms: is a cyclic-nucleotide phosphodiesterase activity
Child terms with annotated genes: 3',5'-cyclic-AMP phosphodiesterase activity (17); 3',5'-cGMP-stimulated cyclic-nucleotide phosphodiesterase activity (2); 3',5'-cyclic-GMP phosphodiesterase activity (13)
